Organism: Macaca mulatta
Source: Gene Ontology annotations
Aspect: cellular component
Evidence codes: IBA biological aspect of ancestor; IEA electronic annotation

Genes annotated directly (6):
- RPP40: part of, IBA; IEA
- POP7: part of, IEA
- POP5: part of, IBA; IEA
- POP1: part of, IEA
- RPP30: part of, IEA
- RPP38: part of, IBA; IEA

Further genes annotated to more specific terms (1):
RPP21

GO term: multimeric ribonuclease P complex
A ribonuclease P complex that generally contains a single RNA molecule and several protein molecules. Examples of this complex are found in Archaeal species.
Identifier: GO:0030681
Synonyms: multimeric RNase P complex
Parent terms: is a ribonuclease P complex
Child terms with annotated genes: nucleolar ribonuclease P complex (7)
